phosphorelay response regulator activity
Dictyostelium discoideum, Gene Ontology annotations

Responds to a phosphorelay sensor to initiate a change in cell state or activity. The activity of the response regulator is regulated by transfer of a phosphate from a histidine residue in the sensor, to an aspartate residue in the response regulator. Many but not all response regulators act as transcriptional regulators to elicit a response.

Identifier: GO:0000156
Parent terms: is a molecular transducer activity
Aspect: molecular function
Evidence codes: IBA biological aspect of ancestor; IDA direct assay; IMP mutant phenotype; ISS sequence or structural similarity

Genes annotated directly (3):
- DDB_G0287725 (hypothetical protein): enables, IBA
- dokA (histidine kinase): enables, IDA PMID:8670893; ISS PMID:8670893
- regA (cAMP phosphodiesterase): enables, IMP PMID:10488068
